# IRX4 (iroquois homeobox 4)

Organism: Homo sapiens
Source: ChEA3 tissue library, innate immunity
Content: genes co-expressed with the factor in samples of this tissue

Co-expressed genes (300):
MTCO2P23, MTCO1P23, MTATP6P23, RP11-349G13.1, S100G, RP11-351O1.4, SNRPEP7, SLC25A6P3, RP11-134E15.1, ZNF736P9Y, DYNLL1P7, C4orf50, SPTLC1P5, RP11-507K13.6, RP11-5G18.2, RP11-746M1.8, CTB-88F18.4, RP11-585F1.8, GAPDHP45, HMGB3P6, RP5-961K14.1, RP11-252I14.2, CTD-3105H18.4, TRGVB, RP11-368P15.1,
RP11-278L15.7, DUTP2, RP11-413E1.2, PCNPP1, OSTCP6, AC114755.7, AC138645.1, RP11-361F15.5, RPL7P46, RP1-34B20.4, RP11-120J4.1, BCAS2P1, HNRNPA1P70, PSMA2P3, CDC20, AC013267.1, CTD-3107M8.2, RP1-209B5.2, RP11-707G14.8, AC009120.3, NLRP5, GAPDHS, L34079.2, RP11-799D4.1, RP13-383K5.4,
RP5-1049G16.4, ACTBP12, RP11-113K21.1, CCNB2P1, RP11-139K1.2, HMGB2P1, CHCHD2P11, RP3-401D24.1, RP1-181J22.1, ST13P11, HMGN2P32, RPS24P6, RP11-490D19.8, RPSAP57, NDUFA9P1, ZNF550, CIDEC, SNRPGP18, CTC-281F24.2, MC5R, RP1-28C20.1, CTD-2518G19.1, KIF24, RPL23AP63, UNC5CL,
AC002069.5, RP11-3L10.3, DPPA2, RP11-26H16.1, AMY1B, AMY1A, HNRNPA1P61, AC025750.5, ATP8B5P, CTD-3105H18.14, ZNF890P, RP11-46A10.8, PGAM1P10, TTLL2, KIF20A, PTTG3P, RP1-232L24.4, RP11-79P5.3, AC093106.4, DEPDC1B, RPL7P33, ZNF723, MOCS3, RNF26, ACP6,
UBE2CP2, ANAPC1P1, RP11-467I20.3, IFITM9P, TROAP, AKR7L, MEAK7, PTTG1, RP11-420H19.3, ARL4AP2, AC104843.3, COX7B2, RP11-509M23.1, RP11-343C2.9, SCGB1A1, RP11-40H20.5, ARSF, GAPDHP20, AC254944.1, RP11-430C7.2, HNRNPA1P2, KRT17P7, FRG1GP, ZNF845, PPIAP32,
GAPDHP23, SLC4A1APP1, SSX1, RP11-1396O13.2, HMGB1P1, PRDM6, AC243945.1, RP11-475E11.2, RP11-119H12.1, CBY3, RP11-522B15.6, ENPP7P1, ZNF732, RP11-347C18.1, ATP6V1E1P1, ZNF625, KRT17P5, HNRNPA1P37, RP11-506B6.7, PHB1P21, CRB3, ZW10, RP4-612B15.2, SLC7A5P2, FRG1DP,
FAM24B, AKR1E2, ADAM20, ABBA01000934.1, RTBDN, COX19, RP1-273G13.1, RP11-462L8.2, RP11-514P8.7, RPL17P50, RPL7P24, HNRNPA1P71, RP11-156P1.2, CTD-2290C23.1, KB-226F1.4, TPK1, CCNB2, SPDYE20P, DCP1B, SCMH1, H3C4, ZNF45, ATP5MFP6, RP5-1147A1.1, SERPINB5,
GOT1, RPL29P25, HMGN2P21, SLC25A6P2, ANKRD20A8P, NPRL2, RP4-641G12.4, AC129778.2, ZNF823, SIRPD, RPL21P40, GPS2P1, KLHL8, AC004453.8, ZNF354A, TRIP13, NPM1P12, HNRNPA3P9, HMGB2, AC243687.1, RBBP4P3, DMBT1L1, RP11-330L19.2, RPS2P4, KNG1,
LLGL2, CH507-9B2.5, AC090804.1, RPL13AP2, ZNF3, CTC-359D24.3, AC010412.1, AC022405.1, OR7A5, RPL36AP45, CEACAM5, KANSL2, EXD1, H1-12P, PABPC1P3, TCAM1P, CENPE, TCEAL6, AC138517.6, RP11-134K1.2, DDX50P2, SPDYE4, ANXA2P3, RP11-641C17.2, RPL5P14,
DDX12P, RP11-56B16.2, AP001052.1, C11orf71, PPP1R1C, AL360294.1, SLC35G2, RP11-256G5.1, CTD-2583A14.10, FCN2, AC068044.1, AC079834.1, ZDHHC22, DOC2GP, ETAA1, GAL3ST1, TFAP2E, HNRNPA1P26, SMURF2P1, HDGFP1, ALG10, AC007325.1, RPS10P2, CH17-264B6.4, RPL5P9,
MTIF2, DPAGT1, KIF4A, CNN2P4, RPL39L, KY, C4orf33, RPS6P25, TSGA13, CCNJP2, CX3CR1, DUS3L, WDR45BP1, SNTN, GFRAL, AC023491.2, TMPRSS12, PMS2P9, ERAL1, RPL23AP64, EIF4A1P2, HMGN2, GLYAT, AC024560.3, PMS2P5,
CTAGE11P, PPIAP20, GCC1, RPL7P50, C8orf44-SGK3, RPSAP26, GUSBP1, RP11-378G13.2, TPO, PRIM2, GPN1, RP11-209M4.1, NLRP11, RPL23AP43, RP6-159A1.2, RP11-440K22.1, EFCAB10, KIFC1, RPL7AP6, RPS6P21, KRTAP9-6, NPFFR2, CASP14, YY1AP1, CLDN18
